# heteromeric SMAD protein complex

Organism: Sus scrofa
Source: Gene Ontology annotations
Aspect: cellular component
Evidence codes: IBA biological aspect of ancestor; IEA electronic annotation

A protein complex composed of SMAD family proteins, a transcription factor complex which binds to the promoters of target genes and recruits co-activators and histone acetyltransferases, facilitating transcription. Phosphorylation of the non-SMAD4 subunit(s) enables binding of SMAD4 to form heteromeric complexes that enter the nucleus to initiate gene transcription. DNA-binding specificity is conferred by other transcription factors binding to SMAD complexes. Interactions with coactivators or corepressors modulate their transcriptional activity. Can be heterotrimeric or heterodimeric.

Genes annotated directly (2):
- SMAD2 (SMAD family member 2): part of, IEA
- SMAD4 (SMAD family member 4): part of, IBA; IEA

Genes annotated directly: part of, IBA (5):
- SMAD3 (SMAD family member 3)
- SMAD5 (SMAD family member 5)
- SMAD6 (SMAD family member 6)
- SMAD7 (SMAD family member 7)
- SMAD9 (SMAD family member 9)

Identifier: GO:0071144
Parent terms: is a SMAD protein complex; is a RNA polymerase II transcription regulator complex
